BTBD7
Homo sapiens, miEAA, miRTarBase mature

microRNAs (27):
hsa-miR-106b-5p, hsa-miR-30b-5p, hsa-miR-519d-3p, hsa-miR-25-3p, hsa-miR-218-5p, hsa-miR-4659b-5p, hsa-miR-30c-5p, hsa-miR-30a-5p, hsa-miR-374a-5p, hsa-miR-302d-5p, hsa-miR-17-5p, hsa-miR-92a-3p, hsa-miR-30d-5p, hsa-miR-1248, hsa-miR-30e-5p, hsa-miR-20b-5p, hsa-miR-148b-3p, hsa-miR-3658, hsa-miR-20a-5p, hsa-miR-142-3p, hsa-miR-19a-3p, hsa-miR-19b-3p, hsa-miR-21-5p, hsa-miR-93-5p, hsa-miR-4659a-5p,
hsa-miR-302b-5p, hsa-miR-887-3p
